GO term: nuclear polyadenylation-dependent mRNA catabolic process
Species: Sus scrofa
Database: Gene Ontology annotations
Description: The chemical reactions and pathways occurring in the nucleus and resulting in the breakdown of a messenger RNA (mRNA) molecule, initiated by the enzymatic addition of a sequence of adenylyl residues (polyadenylation) at the 3' end the target mRNA.
Identifier: GO:0071042
Parent terms: is a polyadenylation-dependent mRNA catabolic process
Aspect: biological process
Evidence codes: IEA electronic annotation

Genes annotated directly (1):
- PNPT1 (polyribonucleotide nucleotidyltransferase 1): involved in, IEA
